GO term: positive regulation of hematopoietic stem cell proliferation
Species: Gallus gallus
Database: Gene Ontology annotations
Description: Any process that activates or increases the frequency, rate or extent of hematopoietic stem cell proliferation.
Identifier: GO:1902035
Synonyms: positive regulation of hemopoietic stem cell proliferation; up regulation of hematopoietic stem cell proliferation; up regulation of hemopoietic stem cell proliferation; up-regulation of hematopoietic stem cell proliferation; up-regulation of hemopoietic stem cell proliferation; upregulation of hematopoietic stem cell proliferation
Parent terms: is a regulation of hematopoietic stem cell proliferation; is a positive regulation of stem cell proliferation
Regulates: positively regulates hematopoietic stem cell proliferation
Aspect: biological process
Evidence codes: IBA biological aspect of ancestor; IEA electronic annotation

Genes annotated directly (2):
- KAT7 (lysine acetyltransferase 7): involved in, IEA
- THPO (thrombopoietin): involved in, IBA
